PVT1 (Homo sapiens): relations recorded in curated interaction databases

PVT1 interacts with ATF2 (BIND) [PMID 15546613]; CHUK (BIND) [PMID 15808510]; CTNNB1 (BIND) [PMID 15592430]; E2F1 (BIND) [PMID 11799067, 15706352]; E2F2 (BIND) [PMID 15706352]; E2F3 (BIND) [PMID 15706352]; E2F4 (BIND) [PMID 11799067, 15525513, 15706352, 15782160]; ERBB2 (BIND) [PMID 15380516]; ERG (BioGRID) [PMID 31699956]; ESR1 (BIND) [PMID 15808510]; FUBP1 (BIND) [PMID 15502847]; H4C1 (BIND) [PMID 15765097]; H4C11 (BIND) [PMID 15765097]; H4C12 (BIND) [PMID 15765097]; H4C13 (BIND) [PMID 15765097]; H4C14 (BIND) [PMID 15765097]; H4C15 (BIND) [PMID 15765097]; H4C16 (BIND) [PMID 15765097]; H4C2 (BIND) [PMID 15765097]; H4C3 (BIND) [PMID 15765097]; H4C4 (BIND) [PMID 15765097]; H4C5 (BIND) [PMID 15765097]; H4C6 (BIND) [PMID 15765097]; H4C8 (BIND) [PMID 15765097]; H4C9 (BIND) [PMID 15765097].
PVT1 interacts with HDAC1 (BIND) [PMID 15674334]; HNRNPL (BioGRID) [PMID 28611215]; HSP90B1 (BioGRID) [PMID 36348010]; IFI35 (BIND) [PMID 15380516]; JUN (BIND) [PMID 15546613]; KRT9 (BioGRID) [PMID 31699956]; MYC (BIND) [PMID 15856024]; NCOA3 (BIND) [PMID 15808510]; NFATC2 (BIND) [PMID 15897878]; NOP2 (BioGRID) [PMID 36348010]; ORC2 (BIND) [PMID 15910003]; POLR2A (BIND) [PMID 15808510, 15899964]; POTEKP (BioGRID) [PMID 31699956]; PRKCD (BIND) [PMID 12805378]; RARA (BIND) [PMID 12805378]; RBL2 (BIND) [PMID 15525513]; RBM25 (BioGRID) [PMID 31699956]; REST (BIND) [PMID 15035981]; RPS16 (BioGRID) [PMID 31699956]; RUNX3 (BioGRID) [PMID 29417297]; SMARCA4 (BIND) [PMID 15035981]; SMARCC2 (BIND) [PMID 15035981]; SP1 (BIND) [PMID 15674334]; SPOP (BioGRID) [PMID 31699956]; TAF1 (BIND) [PMID 15899964].
PVT1 interacts with TCF7L2 (BIND) [PMID 16007074]; TP53 (BIND) [PMID 14623878, 15607964, 15674334]; TRIM25 (BioGRID) [PMID 29117863]; TRIM28 (BioGRID) [PMID 36348010]; XRCC5 (BIND) [PMID 15910003]; ZBTB17 (BIND) [PMID 15856024]; ZNF236 (BIND) [PMID 15897878].